Organism: Homo sapiens
Source: Probes & Drugs

Targets (11):
- CHRNA10 (cholinergic receptor nicotinic alpha 10 subunit): biochemical pActivity 6.27
- CHRNA2 (cholinergic receptor nicotinic alpha 2 subunit): biochemical pActivity 6.27
- CHRNA3 (cholinergic receptor nicotinic alpha 3 subunit): biochemical pActivity 6.27
- CHRNA4 (cholinergic receptor nicotinic alpha 4 subunit): biochemical pActivity 6.27
- CHRNA5 (cholinergic receptor nicotinic alpha 5 subunit): biochemical pActivity 6.27
- CHRNA6 (cholinergic receptor nicotinic alpha 6 subunit): biochemical pActivity 6.27
- CHRNA7 (cholinergic receptor nicotinic alpha 7 subunit): biochemical pActivity 6.27
- CHRNA9 (cholinergic receptor nicotinic alpha 9 subunit): biochemical pActivity 6.27
- CHRNB2 (cholinergic receptor nicotinic beta 2 subunit): biochemical pActivity 6.27
- CHRNB3 (cholinergic receptor nicotinic beta 3 subunit): biochemical pActivity 6.27
- CHRNB4 (cholinergic receptor nicotinic beta 4 subunit): biochemical pActivity 6.27

Compound: N,N-dimethyl(pyridin-3-yl)methanamine
